# presumptive spermatheca

Organism: Drosophila melanogaster
Source: Alliance of Genome Resources curated wild-type expression

Region of the female genital primordium that will develop into the spermatheca.

Genes expressed here (2):
- gcm (glial cells missing): (pupal stage, in situ reporter) PMID:27886257
- lz (lozenge): (pharate adult stage P8, in situ reporter) PMID:21343364; (pupal stage P6, in situ reporter) PMID:21343364; 2 more

Identifier: FBbt:00110691
Synonyms: presumptive spermathecum
Parent terms: is a anlage; part of female genital primordium (female)
